Organism: Homo sapiens
Source: Harmonizome dataset GeneRIF Biological Term Annotations
Set type: biological term
Association: gene-biological term associations from literature-supported statements describing functions of genes
Measurement: association by literature curation

Genes (89):
GP1BA, JAM3, SMAD3, TLR4, F13A1, F3, GSTM1, F11, APOA4, PTGS2, CX3CR1, OLR1, CST3, LTC4S, CYBB, CYBA, ADM2, ABCB1, ANXA1, CD40LG, LIPC, CCL2, SREBF1, F7, MMP1,
C4B, ESR1, TNF, LEP, SLC6A4, NINJ2, CETP, TTR, KLF2, F2, CAT, APP, SGK1, COL4A1, GSTT1, FGA, TCN2, SERPINE1, IGF1, F2R, APOB, ABCC6, DNM1, APOE, CRP,
CD14, DKK1, MMP9, CCR5, MYOCD, PLA2G7, TGFB1, AGTR1, VWF, MMP12, MTHFR, BDNF, P2RY12, IL1RN, RBP4, PLAU, NPR3, IL10, CYP2C19, ABCA1, ACTA2, ADIPOQ, HMOX1, NOTCH3, IL6,
SRF, BCR, COL4A2, HIF1A, F5, TNFRSF11B, SREBF2, SORL1, TREX1, ALOX15B, GNB3, GCH1, PDGFA, TF

Gene set: cerebrovascular
